actin filament bundle distribution
Dictyostelium discoideum, Gene Ontology annotations

Any cellular process that establishes the spatial arrangement of actin filament bundles within the cell.

Identifier: GO:0070650
Parent terms: is a actin filament bundle organization
Aspect: biological process
Evidence codes: IMP mutant phenotype

Genes annotated directly (1):
- nhe1 (Na-H exchanger): acts upstream of or within, IMP (occurs in cell leading edge; part of chemotaxis to cAMP) PMID:15851518
